Organism: Macaca mulatta
Source: Gene Ontology annotations
Aspect: biological process
Evidence codes: IBA biological aspect of ancestor; IEA electronic annotation

Genes annotated directly (5):
- RSPH4A (radial spoke head component 4A): involved in, IBA; IEA
- DNAI1 (dynein axonemal intermediate chain 1): involved in, IEA; IBA
- TTC29 (tetratricopeptide repeat domain 29): involved in, IEA; IBA
- DNAI4 (dynein axonemal intermediate chain 4): involved in, IBA; IEA
- ODAD3 (outer dynein arm docking complex subunit 3): involved in, IBA; IEA

Genes annotated directly: involved in, IBA (9):
SPAG6 CCDC63 HYDIN DNAI2 CYB5D1 RSPH6A CFAP70 EFCAB10 NME5

Genes annotated directly: involved in, IEA (16):
- DNAAF5 (dynein axonemal assembly factor 5)
- RSPH9 (radial spoke head component 9)
- DNAAF6 (dynein axonemal assembly factor 6)
- CFAP43 (cilia and flagella associated protein 43)
- DNAAF19 (dynein axonemal assembly factor 19)
- CFAP65 (cilia and flagella associated protein 65)
- DNAAF4 (dynein axonemal assembly factor 4)
- PIERCE2 (piercer of microtubule wall 2)
- ODAD4 (outer dynein arm docking complex subunit 4)
- CAMSAP3 (calmodulin regulated spectrin associated protein family member 3)
- CFAP221 (cilia and flagella associated protein 221)
- CCDC39 (coiled-coil domain 39 molecular ruler complex subunit)
- DNAH9 (dynein axonemal heavy chain 9)
- DNAAF1 (dynein axonemal assembly factor 1)
- DNAAF11 (dynein axonemal assembly factor 11)
- PIERCE1 (piercer of microtubule wall 1)

Further genes annotated to more specific terms (126):
RIBC1, ARMC12, LRRC46, LZTFL1, YIF1B, CFAP161, CFAP44, ARMC2, DNAH2, SPACA9, TEKT5, DRC7, CFAP276, CFAP20, TEKT4, AKAP4, TEKT1, SPMIP10, ROPN1L, TEKT2, CATSPER1, CFAP45, NME8, A0A5F8AR36, CEP131,
CFAP46, DNHD1, DNAAF2, BBOF1, DDX4, CFAP54, TSSK4, DNAH1, SPMIP9, ZMYND12, TEKT3, TEKTIP1, TBC1D21, CCDC146, TTC21A, TPGS1, CFAP157, TXNDC2, AKAP3, TTLL8, CIMAP1B, CFAP61, LRRC23, DNAI3, CFAP47,
EFHB, VDAC3, DNAH5, CIMIP2C, PFN4, TTLL5, SPMIP6, NME7, DNAH8, CEP78, DYNC2H1, RIBC2, SPAG17, CIMIP2A, TTLL3, CFAP77, ROPN1, DNAH3, DZIP1, SLC22A16, ADCY3, TTLL1, CATSPER2, CFAP90, ENKUR,
GK2, SPEM1, MEIG1, SPMIP11, ATP1A4, SLC9B2, TNP1, CFAP107, TTC12, CATSPERE, TMEM232, CFAP210, CFAP95, ATP2B4, ADCY10, EFCAB6, EFHC2, CCDC181, SPAG8, MNS1, STPG3, DRC9, DNAH7, CFAP97D1, SORD,
DNAH6, SPMIP8, SPEF2, QRICH2, CABS1, ROPN1B, TUBA4A, IQUB, EFCAB9, CATSPER4, SEPTIN12, DNALI1, DRC4, RFX3, ING2, CFAP52, DUSP21, HOATZ, CFAP58, DRC5, TSSK6, CATSPER3, CFAP206, CATSPERZ, CFAP68,
CIMAP1A

GO term: cilium movement
The directed, self-propelled movement of a cilium.
Identifier: GO:0003341
Synonyms: microtubule-based flagellum movement
Parent terms: is a microtubule-based movement
Child terms with annotated genes: epithelial cilium movement involved in extracellular fluid movement (8); cilium movement involved in cell motility (131)
